Gene set: PMC8519939-41525 2021 248 MOESM5 ESM.xlsx-MTOR UP N4 V1 DN-Ensemble Gene ID MTOR
Species: Homo sapiens
Database: Enrichr library Rummagene kinases
Study: PMC8519939
Set type: gene sets mined from supplementary tables of open-access papers
Resource: https://rummagene.com/

Genes (168):
ACTR8 ADORA2A ADPRM ANGEL2 ANXA5 ARID5B ATF1 ATF7IP ATP6V1G2 BAALC BBS1 BCKDHA BCOR BIN2 BRIP1 BRWD1 BTG2 CAMK2N1 CARF CBFA2T3 CBX7 CCDC28A CCNE1 CCNG2 CD52
CEP135 CEP295 CEP68 CHIC2 CLK1 CLK4 CLN5 CRBN CUX1 CYP2E1 DACH1 DMXL1 DNTT ECHDC2 EFHC1 ELAC1 ELF2 EOGT EPM2A ERAP1 EVI2A EVI2B FAIM FAM13B FBLN5
FBXL4 FOLR1 FRAT1 FRAT2 GALNT6 GALNT7 GARRE1 GCC2 GIMAP6 GPA33 H1-0 H2AC4 H2AC8 H2BC13 H3C13 H3C14 H3C15 H3C2 HBP1 HES1 HHAT HOXA7 HSD17B11 HSPBAP1 IFT140
IGBP1 IGBP1C IKZF2 ING4 KAT2B KMT5B LONP2 LRRC37A LRRC37A2 LRRC37A3 LRRC37B LTB LZTFL1 MAML1 MARCHF8 MARF1 MEPCE MIS18BP1 MME MNT MPHOSPH8 MRE11 MSANTD2 MTCL2 MXD4
NFE2 NR1D2 PBXIP1 PCMTD2 PCNX2 PDCD4 PLCL1 PNRC1 POLH PTPRCAP RAD51B RAG1 RAG2 RCOR3 REL RNF44 RPS28 RYR2 S1PR1 SCN3A SENP6 SENP7 SLC23A2 SLC35D1 SLC41A3
SMPD3 SOS2 SPATS2 SPRY1 SRGAP2 ST18 ST8SIA4 STMN3 SYF2 SYNE2 TFPI TM7SF3 TMEM250 TMEM260 TMEM80 TNRC6B TPM2 TPP1 TRA2A TRAT1 TRIM23 TRIOBP TRMT1L TXNIP VEZF1
WDR45 XYLT1 YPEL5 ZBTB16 ZBTB20 ZFTA ZNF180 ZNF267 ZNF268 ZNF277 ZNF394 ZNF484 ZNF670 ZNF711 ZNF836 ZNF841 ZSCAN26 ZXDC
